Transcription factor: UBP1 (upstream binding protein 1)
Species: Homo sapiens
Database: ChEA3 tissue library, prostate
Content: genes co-expressed with the factor in samples of this tissue

Co-expressed genes (300):
STT3B, DAG1, PREPL, PABPC5, GRB10, UBTD2, LANCL1, CMTM6, TBC1D5, MYRIP, TCAIM, ITPRID2, H3-3A, CSPG5, EPM2AIP1, WDR82, CTNNB1, XPO1, ZNF664, RBM15B, FAM168B, PEX19, RMND5A, GNAS, LRRN1,
SLC44A1, TATDN2, KIF3B, MOB1B, PDCD6IP, FAM199X, HMGN1, CRACD, RETSAT, TOP2B, MACIR, NFYA, PAK2, ADAM15, KIDINS220, CGGBP1, ATP6V1A, NAA50, PCDHB2, SLC35A5, UBQLN2, CSMD1, TTC3P1, SERINC3, SS18L1,
BP-2171C21.6, ST3GAL1, ATRN, SPAST, MAGEE1, ZNF625-ZNF20, DCUN1D4, ARL6, PIK3R2, SACM1L, QRICH1, MANEA, PCDHB5, PLCB4, NEK4, SESN3, CPNE3, ARL8B, TP53TG3, AIDA, TMCO1, BCL2L11, DCAF1, CHMP7, MKRN2,
SLC30A9, BLTP3B, MTND4P20, DYNC1LI1, HNRNPH2, PLPPR2, TAF9B, CDC42BPA, CYP2C9, SP3, POLR2B, PRMT9, RP11-71B7.1, OR8A1, STIMATE, SUCO, CASK, GNB1, VGLL4, TAPT1, KDM6A, HACL1, MAPK1IP1L, NCOA5, POMGNT2,
ALCAM, TOP1, UHMK1, TPPP, PRKAR1A, UBA3, KLHL18, BROX, BTD, GALNT10, SLC43A2, SLC25A14, VAPB, PIP4K2B, ABHD10, USP19, LARS2, HDAC2, ZNF658B, APLP1, ATP1B1, CTC-360J11.4, PABIR2, GDF1, USP46,
WDR26, VAMP7, TP53INP1, RAB5A, OCLN, PBRM1, EDA, USP22, ATP7A, VN1R108P, GSK3B, KIF5B, NAP1L3, EFNA3, SHTN1, NR1D2, C2orf15, PIK3R1, SRP9, UMODL1, CNNM4, MTFR1, SELENBP1, TSPY4, MYH10,
IP6K2, FRG1BP, NIPSNAP3A, ACTR8, GRSF1, KDM1B, TP53TG3F, CUL4B, MBOAT7, MARCKSL1, ERCC3, NCOR1P2, NCBP2, RYBP, C5orf24, HNRNPA3, HTATSF1, CYP2C19, PCDHB15, SEPTIN3, MTCYBP21, AC090945.1, TSPYL4, CCDC93, ACTR6,
PMS2, USP54, KCNK13, GZF1, TTC13, GNS, GDI1, PABPC1, MRFAP1, ELMOD2, RAB10, VHL, RPAP3, IGF2R, PRKD1, HOXC13, PPFIA2, PLEKHB1, CYFIP2, EIF2AK1, RCN2, FOXA1, RFPL4A, SSB, CAPRIN1,
CERS6, DHX40P1, LPIN2, SNAP47, UBE2E2, BAP1, EDEM1, RPL15, CHML, ARL6IP1, FZD3, PHF6, PLCH1, RAB6C, RBBP9, TIPRL, SMG7, UFL1, RTN3, CAPN7, SOCS5P4, GPC4, DCTN4, ANKRD28, MTND5P1,
MAGEA11, CBX1, ADNP, HTR2C, RETREG1, OR13E1P, MATR3, DDX6, GMCL1, CERS1, UBE2K, ARF3, CCDC71, ALDH9A1, MLH1, ANO10, TAF7, BARD1, DENND1B, WDR88, MBTPS2, DESI2, EPHA6, UBE2E3, HDHD2,
CYP2C18, TSPYL1, ZC4H2, RP11-32B5.1, SNRPEP4, FAM174A, AC104131.1, RP11-598D12.4, TMED10, TMEM59L, AGPAT3, ZNF682, BRK1, AC136616.1, MAP4, XPO7, FBXO41, MMP16, UBFD1, IGHV7-40, AC013264.1, FAM30C, FRG1GP, LMBRD2, EEF1DP4,
INTS8, WDR6, FOLH1, SLC16A14, ZNF770, HSD17B1P1, SLC25A38, PRDX6, IARS2, SPEF1, TAF15, ST13, DSEL, TSPY7P, PDIA3, RP11-810K23.6, IGHVIII-38-1, PRAME, CCSAP, SLC9A6, XAGE1A, HCN2, PCYOX1L, PCDHB8, ZNF197
